Organism: Homo sapiens
Source: Harmonizome dataset GTEx Tissue-Specific Aging Signatures
Set type: tissue sample
Association: gene-tissue sample associations by differential expression of gene across tissue samples
Measurement: gene expression by RNA-seq

Increased expression (250):
EPB41L3, EDA2R, CYP26B1, SKAP2, TTLL3, INF2, GUSB, ARHGAP36, RADX, SPATA18, LOC730098, MIR34AHG, ZNF428, CCDC171, FST, MST1, PLXNB2, MYO5C, MIR3936HG, FDXR, TPCN2, ARMCX4, IDUA, PLCE1, CD81,
OBSL1, DNAH11, QTRT1, NRBP2, ANKMY1, CAPN2, DRD4, NCAPH2, NOXA1, VWCE, RIN1, ACBD4, GSTM5, DZIP1L, DDB2, EXD3, GGT1, TMEM178A, CD74, PGR, TSTD1, BORCS8-MEF2B, LOC101927793, HLA-DRB1, COL19A1,
LMO3, EEF1A1, EFCAB7, LTB4R, USP6, SDR39U1, CLSTN3, HTRA1, IL15, RBP7, MDK, SRRM1, PRRT2, SNCG, PER3, MGP, TACR1, DIP2A, IRF3, DYNLT2B, NR2F2-AS1, PRMT7, C6, ANKRD36, PCOLCE,
LOXL4, CHAD, CHTF18, MSH5, MAN2C1, FAM174B, MYH8, HLA-DPA1, RIMKLB, CCS, ABCG2, ANXA5, PLA2G4B, PLAT, CFAP70, HLA-DMA, GLOD4, SOD3, LRRC4C, CDK5RAP3, SFRP2, MAPK8IP3, ASTN2, SCN5A, NOTUM,
ARSG, CENPT, LTB4R2, CYB5R2, BGN, PLVAP, SLC6A12-AS1, GOLGA8B, KIFC3, PODN, SSC5D, ZNF276, FKBP10, BEX2, CYTOR, PLCG2, NME9, RBM5, GNPTG, TRIP6, ACAD11, FAM184B, MXRA8, PIK3R2, ISLR,
MPZL2, PTGFR, BCAM, IGF2, NPDC1, HAUS5, LMF1, C7, SMPD3, A2M, CD72, RARRES2, WDR91, CAVIN3, HLA-DPB1, ASAP1, MYH9, MCAM, FGGY, DDX39B, APOLTP, TMEM119, CPLX1, NPNT, SLC4A5,
CCDC8, PCYOX1L, CP, C3, BDKRB2, TOX-DT, CERKL, PCDHB13, SMIM10, LINC02696, LTK, PAQR6, TEP1, GSN, TARBP1, PCDH20, MAGED1, ZMIZ1-AS1, SLC22A17, SGSH, VWA5A, SCNN1D, ACTN4, MYOF, STING1,
CD109, TRAF1, MCM3, MOV10, PAPLN, CCN1, SERP2, PLSCR4, HAUS4, CRIP2, PSD2, JMJD7, PTPN18, COL25A1, ALDH1A2, RPL8P5, MTSS1, SIN3B, ME3, FXYD5, PLEKHA7, CRYL1, ADGRA2, P3H3, TNNT2,
HNRNPM, CFD, C2, CCR10, EPHA3, PROSER2-AS1, TRIM22, SRC, ZNF385C, RHBDL1, HLA-DRA, MXD3, SUSD2, LIMA1, HLA-DMB, SAA1, PLD3, MYL4, BOC, ENOX1, CHID1, CDC42EP5, HMGN2, PGAP3, CCN5,
BBC3, SEMA3F, DNASE1L1, SRSF5, RUSF1, CCDC183, RCN3, SAA2, TNFRSF14, RHOC, CZIB, TUBGCP2, CALML4, CELSR3, N4BP2L1, CLU, ZNF606, DCAKD, CAMK1, CLK4, LAS1L, GNAI2, MARVELD1, WBP1, TRPM6

Decreased expression (250):
GOLGA4, ADO, CHUK, EIF3J, GID4, ZNF518B, SLC25A51, PPARA, GALNT1, NKAPD1, MATCAP2, CENPN, RPL23AP79, DAGLA, CTR9, PURB, CNTF, CLIC6, RNF6, TAF13, GNPNAT1, ELOA, RPS6KC1, H3C6, FYRD1,
SCYL2, AKIRIN1, CMAS, DPH3, CCDC126, TAB2, KTN1, ABITRAM, TOR1B, ZSCAN29, MTRF1L, ETV3, TAF3, TYW2, STRADB, GUCD1, FAM171A1, RNF14, KCMF1, NAA30, C6orf47, SLC25A46, TBKBP1, PRDM4, RNF139,
MCUR1, SMNDC1, USP38, MYLK4, E2F3, KCTD18, MTRF1, SEPHS1, OPRD1, RNF10, NAA35, DMRT2, COP1, EXOC5, RUNDC1, BLTP2, PCGF5, MYORG, SMIM13, C1orf52, ZDHHC4, INTS13, MKLN1-AS, NGLY1, GCC1,
MICALL1, PTS, SPAST, OXSR1, KLHDC10, MAPK6, NUDT15, TIGAR, CEP20, GTF3C4, PCGF6, SENP3, DCAF5, AMFR, ILRUN, LIN54, NKIRAS2, IFT54, CENPV, AREL1, C1orf21, FBXO45, PPM1A, STK40, DDX52,
NSMAF, SOCS7, CCNE1, RCAN1, MAP2K4, UPRT, ZFP91, MOSMO, IREB2, CLP1, DNAJC21, MID2, RDH10, KBTBD11, RALGAPB, SCYL3, ASNSD1, RC3H2, WWP1, ABHD13, SLC29A4, SCML2, MAIP1, TMEM184C, H2BC11,
ZBTB41, CHAC2, GLRX2, SIX2, CMC2, GBE1, GGPS1, BHMT2, CCDC6, ZFYVE9, YY1, TMX4, LYPLA1, LSM1, FXR2, GSPT1, PRKAG2, MTIF2, YIPF4, BCL7B, E2F6, ZCCHC3, SOCS4, TRMT2B, FOXK2,
RFK, FASTKD5, NCKAP1, PTP4A2, STAMBP, KIF5B, GDE1, COX19, RABEP1, DHX32, TTL, OTULIN, RAP1A, AGGF1, COA7, UFM1, RNF130, BLOC1S2, PAIP1, MON1A, TUBA1C, ZNF197, RAD1, AK9, EFCAB14,
KPNA4, KCTD21, FAM168B, BOD1, FZD9, LARP1, TMEM181, CGRRF1, PPM1B, GRK6, MRPS16, DCAF12, PLAAT3, BICD2, ZKSCAN5, DCUN1D5, SLC25A19, ISY1, ESRRA, DESI2, MTFMT, EIF5, BMS1, LINC00662, UBE2Q1,
ZC3H8, SHOC2, SBNO1, CCDC69, SYS1, CERK, TSLIG3A, EIF4G1, CMPK1, MARCHF6, PSMD12, FGD5-AS1, PANK3, SENP2, PPP2R3C, PPP4R2, MED10, IPO7, BMI1, SEC61A1, GOLGA7, ZBTB6, ZNF106, UBL3, RPRD1A,
TRAPPC8, RAB5IF, MYNN, ZBTB39, PPP1R8, CCDC25, CTIF, RHOU, FAM133B, KIAA2013, SAP30L, LLPH, GLUD1, MBNL2, AP1G1, ERLEC1, ZHX1, RTCA, VAMP7, TRMT10C, KIF1C, ASB13, DNAJC28, MOCS3, TMEM164

Gene set: GTEx Muscle 20-29 vs 70-79
aging signature described by "GTEx [Tissue] [Background Age] vs [Sample Age]" (Genotype Tissue Expression)
